Gene list: 19549311-SuppTable2-PAM
Species: Homo sapiens
Database: Harmonizome dataset GeneSigDB Published Gene Signatures
Study: PMID:19549311
Link: http://genesigdb.org/genesigdb/signaturedetail.jsp?signatureId=19549311-SuppTable2-PAM
Set type: PubMedID
Association: gene-PubMedID associations by PubMedID of publication reporting gene signature
Measurement: association by data aggregation

Genes (13):
- AK2 (adenylate kinase 2)
- CD72 (CD72 molecule)
- CDC50A (cell division cycle 50 P4-ATPase accessory subunit A)
- CSRP2 (cysteine and glycine rich protein 2)
- EBF1 (EBF transcription factor 1)
- ESYT2 (extended synaptotagmin 2)
- HIPK3 (homeodomain interacting protein kinase 3)
- MEIS1 (Meis homeobox 1)
- PAX5 (paired box 5)
- SRGAP2C (SLIT-ROBO Rho GTPase activating protein 2C)
- TCL1A (TCL1 family AKT coactivator A)
- TMED2 (transmembrane p24 trafficking protein 2)
- ZEB2 (zinc finger E-box binding homeobox 2)
